Aggressive Non-Hodgkin Lymphoma
Homo sapiens, Enrichr library DisGeNET

Set type: genes associated with a disease
Resource: https://www.disgenet.org

Genes (36):
ATM, AURKA, BCL2, BCL6, BTK, CCR5, CD44, CDKN2A, CLEC4D, CYLD, EIF4A2, EIF4E, EIF4G1, EPM2A, ESPL1, EZH2, FH, GATA3, HMGB1, HMGB1P5, IL10, IRF4, KRT20, LGALS7, LGALS7B,
LIG4, MIR497, MMP9, MS4A1, MYC, NCAM1, NR4A1, PDLIM7, RAD51AP1, STUB1, TP53
